Organism: Homo sapiens
Source: Enrichr library Rare Diseases AutoRIF Gene Lists
Set type: genes associated with a disease
Resource: https://amp.pharm.mssm.edu/geneshot/

Genes (14):
- ESD (esterase D)
- TTF1 (transcription termination factor 1)
- CD34 (CD34 molecule)
- BCR (BCR activator of RhoGEF and GTPase)
- HIRA (histone cell cycle regulator)
- PDC (phosducin)
- FAP (fibroblast activation protein alpha)
- AGA (aspartylglucosaminidase)
- POLE (DNA polymerase epsilon, catalytic subunit)
- ITCH (itchy E3 ubiquitin protein ligase)
- GAN (gigaxonin)
- REN (renin)
- CEACAM5 (CEA cell adhesion molecule 5)
- HP (haptoglobin)

Set: Gastric duplication cysts
